Elevated expression in Late spermatids (cell type) (part 2 of 5)
Homo sapiens, Human Protein Atlas

Genes, continued:
- C19orf44: (cell type enhanced, 127.1 nCPM)
- ZPLD1: (cell type enhanced, 44.0 nCPM)
- NCAPH2: (cell type enhanced, 189.0 nCPM)
- UBAP2L: (cell type enhanced, 226.2 nCPM)
- TACC3: (cell type enhanced, 154.5 nCPM)
- C5orf46: (cell type enhanced, 235.9 nCPM)
- GFUS: (cell type enhanced, 241.4 nCPM)
- CAMKV: (cell type enhanced, 15.4 nCPM)
- C1QTNF9B: (cell type enhanced, 3.2 nCPM)
- SESN3: (cell type enhanced, 825.6 nCPM)
- JHY: (cell type enhanced, 78.1 nCPM)
- PDE1A: (cell type enhanced, 1004.7 nCPM)
- DMWD (DM1 locus, WD repeat containing): (cell type enhanced, 44.8 nCPM)
- PSMD8: (cell type enhanced, 1824.8 nCPM)
- TBX4 (T-box transcription factor 4): (cell type enhanced, 28.5 nCPM)
- AKTIP (AKT interacting protein): (cell type enhanced, 494.6 nCPM)
- TUBB4B: (cell type enhanced, 4003.9 nCPM)
- ADGRD2: (cell type enhanced, 167.6 nCPM)
- CFAP20: (cell type enhanced, 162.2 nCPM)
- ZNF607: (group enriched, 13.1 nCPM)
- THOC5: (cell type enhanced, 215.0 nCPM)
- CEP112: (cell type enhanced, 2282.5 nCPM)
- TATDN2: (cell type enhanced, 1.6 nCPM)
- PPP1R3E: (cell type enhanced, 59.9 nCPM)
- FAHD2B: (group enriched, 302.7 nCPM)
- ARMC2: (cell type enhanced, 223.0 nCPM)
- GSTM3: (group enriched, 6017.8 nCPM)
- C19orf67: (group enriched, 9.3 nCPM)
- WDR1: (cell type enhanced, 1760.1 nCPM)
- TMEM9: (cell type enhanced, 212.7 nCPM)
- SPATA12: (group enriched, 1849.0 nCPM)
- ENSG00000260861: (cell type enhanced, 5.8 nCPM)
- KLK5: (cell type enhanced, 351.6 nCPM)
- RNF7: (cell type enhanced, 72.5 nCPM)
- TMEM31: (cell type enriched, 6304.2 nCPM)
- FNDC8: (cell type enriched, 3565.5 nCPM)
- LEFTY2: (cell type enhanced, 1.0 nCPM)
- ZNF91: (cell type enhanced, 677.9 nCPM)
- LIAS: (cell type enhanced, 153.9 nCPM)
- RNF38: (cell type enhanced, 2377.2 nCPM)
- ZNF414: (cell type enhanced, 150.4 nCPM)
- EXD3: (cell type enhanced, 123.9 nCPM)
- RNASEH2C: (cell type enhanced, 231.0 nCPM)
- PRSS37: (group enriched, 426.0 nCPM)
- DDX3X: (cell type enhanced, 1604.6 nCPM)
- PCDHB7: (group enriched, 33.2 nCPM)
- TMEM53 (transmembrane protein 53): (cell type enriched, 1699.8 nCPM)
- CDK2AP1: (cell type enhanced, 264.1 nCPM)
- C18orf32 (chromosome 18 open reading frame 32): (cell type enhanced, 250.6 nCPM)
- SYCE3: (cell type enhanced, 66.1 nCPM)
- GPX6: (cell type enhanced, 5.8 nCPM)
- RITA1: (cell type enhanced, 45.6 nCPM)
- ZNF730: (cell type enhanced, 36.5 nCPM)
- ZNF688 (zinc finger protein 688): (cell type enriched, 967.3 nCPM)
- CCDC196: (group enriched, 5552.8 nCPM)
- PGAP2: (cell type enhanced, 514.3 nCPM)
- SIGLECL1: (cell type enhanced, 121.1 nCPM)
- C10orf90: (cell type enhanced, 257.4 nCPM)
- DEPDC1: (cell type enhanced, 115.6 nCPM)
- ARHGEF33: (cell type enhanced, 32.1 nCPM)
- TTC21A: (cell type enhanced, 132.2 nCPM)
- EIF4H: (group enriched, 4262.3 nCPM)
- ZFY: (cell type enhanced, 162.3 nCPM)
- FOLR3: (cell type enhanced, 21.0 nCPM)
- ARMS2: (cell type enriched, 103.3 nCPM)
- GLB1L: (cell type enhanced, 27.9 nCPM)
- LRRC52: (cell type enhanced, 43.4 nCPM)
- ACTRT2: (group enriched, 5694.7 nCPM)
- DMAC2L: (cell type enhanced, 191.4 nCPM)
- GSG1: (cell type enriched, 19251.8 nCPM)
- STKLD1: (cell type enriched, 65.9 nCPM)
- PCMT1: (cell type enhanced, 616.2 nCPM)
- TADA2A: (cell type enhanced, 52.4 nCPM)
- IGFBPL1: (cell type enhanced, 21.3 nCPM)
- DNAH17: (cell type enhanced, 59.3 nCPM)
- ZNF560: (cell type enhanced, 16.7 nCPM)
- FHAD1: (cell type enhanced, 616.3 nCPM)
- HECW1: (cell type enhanced, 173.3 nCPM)
- POFUT4: (group enriched, 371.7 nCPM)
- CNIH2: (cell type enhanced, 34.2 nCPM)
- FICD: (cell type enhanced, 76.4 nCPM)
- MAPK13: (cell type enhanced, 457.1 nCPM)
- IGHMBP2: (cell type enhanced, 60.2 nCPM)
- YJEFN3: (cell type enriched, 977.1 nCPM)
- FAM53C: (group enriched, 876.6 nCPM)
- CDC5L: (cell type enhanced, 413.6 nCPM)
- ZMYND12: (cell type enhanced, 107.4 nCPM)
- RANGAP1: (cell type enriched, 3236.3 nCPM)
- KLHDC3: (cell type enriched, 2541.6 nCPM)
- CMC2: (cell type enhanced, 134.9 nCPM)
- RNF141: (group enriched, 838.9 nCPM)
- ZDHHC3 (zDHHC palmitoyltransferase 3): (group enriched, 1958.5 nCPM)
- FAAP20: (cell type enhanced, 617.3 nCPM)
- HEATR4: (cell type enhanced, 104.9 nCPM)
- ENSG00000282218: (cell type enhanced, 70.2 nCPM)
- SLC30A3 (solute carrier family 30 member 3): (cell type enhanced, 75.2 nCPM)
- KLHDC4: (cell type enhanced, 130.0 nCPM)
- GFI1B: (cell type enhanced, 83.8 nCPM)
- CALR3: (cell type enhanced, 11.7 nCPM)
- ANKMY1: (cell type enhanced, 350.9 nCPM)
- SLC15A4: (cell type enhanced, 186.1 nCPM)
- BNC1: (cell type enhanced, 180.8 nCPM)
- C1orf159: (cell type enhanced, 228.0 nCPM)
- FAM161A: (cell type enhanced, 474.9 nCPM)
- ZBTB26: (cell type enhanced, 104.8 nCPM)
- FOXN4: (cell type enhanced, 6.0 nCPM)
- ACAA2: (cell type enhanced, 265.7 nCPM)
- GGN: (group enriched, 1224.5 nCPM)
- NPTX1: (group enriched, 103.4 nCPM)
- TMEM91 (transmembrane protein 91): (group enriched, 720.6 nCPM)
- ENSG00000286015: (cell type enhanced, 12.9 nCPM)
- OOSP1: (cell type enhanced, 1.2 nCPM)
- HAPSTR1 (HUWE1 associated protein modifying stress responses): (cell type enhanced, 1080.7 nCPM)
- FBXW10B: (group enriched, 10.0 nCPM)
- ADTRP (androgen dependent TFPI regulating protein): (cell type enhanced, 372.1 nCPM)
- UBFD1: (cell type enhanced, 110.8 nCPM)
- DEF6: (cell type enhanced, 252.5 nCPM)
- THOC3: (cell type enhanced, 59.5 nCPM)
- C9orf43: (cell type enhanced, 364.3 nCPM)
- SERPINB6 (serpin family B member 6): (cell type enhanced, 1570.5 nCPM)
- ZNF689 (zinc finger protein 689): (cell type enhanced, 83.1 nCPM)
- ZNF496: (cell type enhanced, 95.7 nCPM)
- UBE2J2: (cell type enhanced, 633.3 nCPM)
- ATMIN: (cell type enhanced, 438.1 nCPM)
- FRG2C: (group enriched, 40.2 nCPM)
- ETFB: (cell type enhanced, 571.4 nCPM)
- SFT2D2: (cell type enhanced, 260.1 nCPM)
- RUVBL2 (RuvB like AAA ATPase 2): (cell type enhanced, 1436.5 nCPM)
- BUB3: (cell type enhanced, 232.1 nCPM)
- HOOK1: (group enriched, 1305.2 nCPM)
- KCP: (cell type enhanced, 52.8 nCPM)
- NAALAD2: (cell type enhanced, 19.9 nCPM)
- MAP2K2: (cell type enhanced, 1280.3 nCPM)
- MGAT4D: (cell type enhanced, 51.7 nCPM)
- SAXO5: (group enriched, 643.5 nCPM)
- FOXM1: (cell type enhanced, 33.9 nCPM)
- DMAP1 (DNA methyltransferase 1 associated protein 1): (cell type enhanced, 101.0 nCPM)
- NPM2: (cell type enhanced, 24.8 nCPM)
- PRAC2: (cell type enhanced, 73.7 nCPM)
- DUSP18: (cell type enhanced, 643.9 nCPM)
- FIBP: (cell type enriched, 1043.9 nCPM)
- KASH5 (KASH domain containing 5): (cell type enhanced, 31.3 nCPM)
- ASF1B (anti-silencing function 1B histone chaperone): (cell type enhanced, 2.9 nCPM)
- DYNLT3 (dynein light chain Tctex-type 3): (cell type enhanced, 605.5 nCPM)
- NDUFA9: (cell type enriched, 786.5 nCPM)
- PP2D1: (cell type enhanced, 475.7 nCPM)
- CEP104: (cell type enhanced, 153.1 nCPM)
- TSPAN1: (cell type enhanced, 1580.0 nCPM)
- PHOSPHO1: (cell type enriched, 2845.4 nCPM)
- ASAH2: (group enriched, 22.0 nCPM)
- PHGDH: (cell type enhanced, 198.0 nCPM)
- TREH: (cell type enhanced, 763.2 nCPM)
- CCDC9: (cell type enriched, 722.6 nCPM)
- PARP6: (cell type enhanced, 310.4 nCPM)
- SETD9: (group enriched, 482.4 nCPM)
- SMN2: (cell type enhanced, 9.5 nCPM)
- ZMIZ2: (cell type enhanced, 156.0 nCPM)
- MEGF11: (cell type enhanced, 274.0 nCPM)
- MEIS3: (cell type enhanced, 101.7 nCPM)
- HS1BP3 (HCLS1 binding protein 3): (cell type enhanced, 73.0 nCPM)
- SMCO4: (cell type enhanced, 253.4 nCPM)
- PTOV1: (cell type enhanced, 1068.1 nCPM)
- GUK1: (cell type enhanced, 1060.6 nCPM)
- CDC37: (cell type enhanced, 404.0 nCPM)
- PRSS58: (group enriched, 257.4 nCPM)
- KRT75: (cell type enhanced, 4.4 nCPM)
- RNF17: (group enriched, 48.0 nCPM)
- IFRD2: (cell type enhanced, 184.9 nCPM)
- AC007325.4: (cell type enriched, 1092.2 nCPM)
- RAB36: (cell type enhanced, 38.6 nCPM)
- TOPBP1: (cell type enhanced, 156.4 nCPM)
- OVOL1: (cell type enhanced, 137.8 nCPM)
- NODAL (nodal growth differentiation factor): (cell type enhanced, 59.9 nCPM)
- MSI1: (cell type enhanced, 91.6 nCPM)
- EIF4G1: (cell type enhanced, 314.5 nCPM)
- MFSD11: (cell type enhanced, 248.7 nCPM)
- ENSG00000261793: (cell type enhanced, 3.6 nCPM)
- SHARPIN: (cell type enriched, 2267.8 nCPM)
- ENSG00000241690: (cell type enriched, 33.8 nCPM)
- CCDC183: (group enriched, 165.9 nCPM)
- FILIP1L: (cell type enhanced, 2461.5 nCPM)
- FAM228B (family with sequence similarity 228 member B): (cell type enhanced, 129.1 nCPM)
- PLAC8L1: (group enriched, 388.8 nCPM)
- PRH1: (cell type enhanced, 2932.2 nCPM)
- ASB12: (cell type enriched, 40.3 nCPM)
- SCP2D1: (group enriched, 1250.8 nCPM)
- ZNF335 (zinc finger protein 335): (cell type enhanced, 117.4 nCPM)
- ZBBX (zinc finger B-box domain containing): (group enriched, 356.1 nCPM)
- EIF4ENIF1 (eukaryotic translation initiation factor 4E nuclear import factor 1): (cell type enhanced, 156.1 nCPM)
- HSPA4L: (cell type enhanced, 1609.1 nCPM)
- SERINC3: (cell type enhanced, 970.1 nCPM)
- HOXC4 (homeobox C4): (cell type enhanced, 55.3 nCPM)
- HMOX2 (heme oxygenase 2): (cell type enriched, 2469.0 nCPM)
- FAM167A: (cell type enhanced, 8.3 nCPM)
- MS4A14: (cell type enriched, 1200.0 nCPM)
- TXNL4A: (cell type enhanced, 323.1 nCPM)
- CLGN: (cell type enhanced, 70.4 nCPM)
- EXOC1L: (cell type enhanced, 8.9 nCPM)
- TEX54: (cell type enhanced, 4.7 nCPM)
- AURKC: (cell type enhanced, 26.6 nCPM)
- NAA11: (cell type enhanced, 40.4 nCPM)
- TMEM229B: (cell type enhanced, 47.8 nCPM)
- LOC122394732: (group enriched, 82.8 nCPM)
- COX10: (cell type enhanced, 181.4 nCPM)
- STXBP2 (syntaxin binding protein 2): (cell type enhanced, 320.5 nCPM)
- SPATA4: (group enriched, 643.9 nCPM)
- RNF216: (cell type enhanced, 421.5 nCPM)
- DRG1: (group enriched, 871.0 nCPM)
- MATN2: (cell type enhanced, 152.0 nCPM)
- MYG1: (cell type enhanced, 8.5 nCPM)
- TMEM219: (cell type enhanced, 831.4 nCPM)
- OR5M11 (olfactory receptor family 5 subfamily M member 11): (cell type enriched, 4.2 nCPM)
- WSCD1: (cell type enhanced, 172.2 nCPM)
- WDR93: (cell type enhanced, 70.3 nCPM)
- UNC5A: (cell type enhanced, 11.0 nCPM)
- PROKR1: (cell type enhanced, 3.0 nCPM)
- AKAP1: (cell type enriched, 3774.4 nCPM)
- LY6S: (cell type enhanced, 2.5 nCPM)
- USP35: (group enriched, 146.2 nCPM)
- ITPRIPL1: (group enriched, 241.7 nCPM)
- MORN3: (cell type enriched, 3252.5 nCPM)
- ENSG00000196826: (cell type enhanced, 26.3 nCPM)
- MYO3A (myosin IIIA): (cell type enhanced, 96.4 nCPM)
- CDRT4: (cell type enhanced, 197.4 nCPM)
- KRT74: (group enriched, 7.7 nCPM)
- SLAMF6: (cell type enhanced, 29.3 nCPM)
- FEM1B: (group enriched, 364.6 nCPM)
- SMPD2: (cell type enhanced, 566.5 nCPM)
- C3orf49: (cell type enhanced, 50.1 nCPM)
- FAM237A: (group enriched, 3.8 nCPM)
- ACAP1: (cell type enriched, 4047.4 nCPM)
- ULK4: (cell type enhanced, 699.1 nCPM)
- UBA52: (cell type enhanced, 20333.3 nCPM)
- ANO2 (anoctamin 2): (cell type enhanced, 547.2 nCPM)
- CLEC20A: (cell type enhanced, 14.9 nCPM)
- CBLN1: (cell type enhanced, 522.6 nCPM)
- EEF1AKMT4-ECE2: (group enriched, 51.6 nCPM)
- CEP350 (centrosomal protein 350): (cell type enhanced, 1168.8 nCPM)
- CATIP: (group enriched, 31.4 nCPM)
- CFAP276: (cell type enhanced, 5594.8 nCPM)
- LCP1: (cell type enhanced, 534.6 nCPM)
- TMIGD3: (group enriched, 142.6 nCPM)
- BMP8B: (group enriched, 170.1 nCPM)
- ANKEF1: (group enriched, 552.6 nCPM)
- PCDHA1: (cell type enhanced, 1.4 nCPM)
- PLSCR2: (group enriched, 437.5 nCPM)
- KRT82: (group enriched, 2.2 nCPM)
- TMEM234: (cell type enhanced, 86.1 nCPM)
- C1QL4: (cell type enriched, 176.6 nCPM)
- YIPF1: (cell type enhanced, 92.8 nCPM)
- UBALD1: (cell type enhanced, 248.1 nCPM)
- SEPTIN10: (cell type enhanced, 668.4 nCPM)
- FNDC4: (group enriched, 1056.9 nCPM)
- MAP3K19: (cell type enhanced, 252.6 nCPM)
- CCIN: (cell type enhanced, 304.6 nCPM)
- SRRT: (cell type enhanced, 449.6 nCPM)
- CSNK1D: (cell type enhanced, 1358.7 nCPM)
- DUS1L: (cell type enhanced, 227.7 nCPM)
- NECAB3: (cell type enhanced, 74.3 nCPM)
- SPATA32: (group enriched, 1395.9 nCPM)
- CCDC74B: (cell type enhanced, 177.2 nCPM)
- IPO5: (cell type enhanced, 3125.4 nCPM)
- TEX13A: (cell type enhanced, 226.3 nCPM)
- MYRFL: (cell type enhanced, 57.2 nCPM)
- DNAJC30: (cell type enhanced, 360.9 nCPM)
- PKIB: (cell type enhanced, 437.8 nCPM)
- SRPK1 (SRSF protein kinase 1): (cell type enhanced, 890.5 nCPM)
- KIF15: (group enriched, 82.2 nCPM)
- CFAP221: (cell type enhanced, 489.2 nCPM)
- GPANK1: (cell type enhanced, 28.1 nCPM)
- NDFIP2: (cell type enhanced, 495.7 nCPM)
- GCC1: (group enriched, 178.3 nCPM)
- DEUP1: (cell type enhanced, 244.1 nCPM)
- YWHAZ: (cell type enhanced, 3159.1 nCPM)
- C6orf120: (cell type enhanced, 464.7 nCPM)
- ASPSCR1: (cell type enhanced, 145.3 nCPM)
- ZNRF4: (group enriched, 840.6 nCPM)
- SSTR2: (cell type enhanced, 2.3 nCPM)
- SRSF12: (cell type enhanced, 332.3 nCPM)
- GIGYF2: (cell type enhanced, 997.9 nCPM)
- CDC25C: (cell type enhanced, 63.1 nCPM)
- CCDC7: (cell type enhanced, 2169.9 nCPM)
- SYCE1: (cell type enhanced, 131.3 nCPM)
- TEX53: (cell type enriched, 4475.2 nCPM)
- ZC3H14: (group enriched, 599.5 nCPM)
- GPX4: (cell type enriched, 31242.1 nCPM)
- BBS5: (cell type enhanced, 33.0 nCPM)
- AKR1B15: (cell type enhanced, 5.9 nCPM)
- VN1R2: (group enriched, 11.3 nCPM)
- ZC3H11D (zinc finger CCCH-type containing 11D): (cell type enhanced, 2082.2 nCPM)
- RSPH10B2: (cell type enhanced, 113.0 nCPM)
- SCLY: (group enriched, 86.6 nCPM)
- KCNF1: (cell type enhanced, 5.8 nCPM)
- CPLX2 (complexin 2): (cell type enhanced, 131.4 nCPM)
- MBD1: (cell type enhanced, 151.0 nCPM)
- GNG3: (cell type enriched, 247.6 nCPM)
- TEKT1: (cell type enhanced, 184.2 nCPM)
- AMZ2: (cell type enhanced, 2072.4 nCPM)
- LBHD2: (cell type enhanced, 8.5 nCPM)
- USH1G: (cell type enhanced, 41.4 nCPM)
- CCDC38: (cell type enhanced, 46.1 nCPM)
- PAQR7: (cell type enriched, 3371.6 nCPM)
- TBX1: (group enriched, 440.1 nCPM)
- RSPO4: (cell type enhanced, 25.4 nCPM)
- SPATA31C2: (cell type enhanced, 6.7 nCPM)
- RMP24: (cell type enhanced, 84.9 nCPM)
- RTL6: (cell type enhanced, 41.3 nCPM)
- MCHR2: (cell type enhanced, 4.4 nCPM)
- DPF1: (cell type enhanced, 48.2 nCPM)
- VWA3B: (cell type enhanced, 1801.3 nCPM)
- GDPD5: (cell type enhanced, 309.2 nCPM)
- GFER: (cell type enhanced, 165.7 nCPM)
- SPANXN2: (group enriched, 160.7 nCPM)
- C3orf22 (chromosome 3 open reading frame 22): (cell type enriched, 3096.0 nCPM)
- TMEM89: (group enriched, 312.5 nCPM)
- IQCF6: (group enriched, 227.1 nCPM)
- CCDC121: (cell type enhanced, 45.6 nCPM)
- CCDC83: (group enriched, 316.2 nCPM)
- TAF6: (cell type enhanced, 73.1 nCPM)
- SPAG17: (cell type enhanced, 648.3 nCPM)
- OR4D10: (cell type enhanced, 1.5 nCPM)
- GARIN5A: (group enriched, 4822.9 nCPM)
- LHPP: (cell type enhanced, 297.8 nCPM)
- C11orf71: (cell type enriched, 9403.6 nCPM)
- SPAM1: (group enriched, 187.3 nCPM)
- E2F4: (cell type enhanced, 143.3 nCPM)
- NUP155: (cell type enhanced, 192.0 nCPM)
- DGCR6L: (cell type enriched, 5042.6 nCPM)
- LAS1L: (cell type enhanced, 235.2 nCPM)
- FBL: (cell type enhanced, 855.2 nCPM)
- CENPVL3 (centromere protein V like 3): (cell type enhanced, 1.6 nCPM)
- FAM161B: (cell type enhanced, 195.4 nCPM)
- OR8G1: (group enriched, 6.1 nCPM)
- PDHA2: (group enriched, 362.2 nCPM)
- ERGIC3: (cell type enhanced, 940.6 nCPM)
- C6orf89: (group enriched, 1013.6 nCPM)
- SLC6A5: (cell type enhanced, 114.0 nCPM)
- PHPT1: (cell type enhanced, 1540.1 nCPM)
- SSUH2: (cell type enhanced, 113.6 nCPM)
- FAM78A: (cell type enhanced, 185.1 nCPM)
- PXMP4: (cell type enhanced, 59.3 nCPM)
- DNAAF8: (cell type enhanced, 98.6 nCPM)
- TEX46: (cell type enriched, 3550.6 nCPM)
- SPEM2: (cell type enriched, 1042.3 nCPM)
- SDHD: (cell type enhanced, 17.6 nCPM)
- RAB3IL1: (cell type enhanced, 191.2 nCPM)
- SLC1A6: (cell type enhanced, 115.6 nCPM)
- CEP131: (cell type enhanced, 28.7 nCPM)
- LRIT1: (group enriched, 53.0 nCPM)
- MLLT11: (cell type enhanced, 364.6 nCPM)
- IZUMO2: (group enriched, 416.8 nCPM)
- CZIB: (cell type enhanced, 390.7 nCPM)
- RRP1B: (cell type enhanced, 583.7 nCPM)
- FAABTP: (cell type enhanced, 130.2 nCPM)
- LINGO1: (cell type enhanced, 288.7 nCPM)
- FREY1: (group enriched, 264.0 nCPM)
- OR2L2: (cell type enhanced, 7.4 nCPM)
- TNP2: (cell type enriched, 1316.3 nCPM)
- SPACA9: (group enriched, 2904.4 nCPM)
- IQUB: (cell type enhanced, 258.8 nCPM)
- ZNF57: (cell type enhanced, 83.2 nCPM)
- RGS8: (cell type enhanced, 34.7 nCPM)
- GARIN1B: (group enriched, 3032.4 nCPM)
- HDAC11: (group enriched, 1214.6 nCPM)
- PGBDF: (group enriched, 2113.5 nCPM)
- PSMB7: (cell type enhanced, 685.2 nCPM)
- CCDC57: (cell type enriched, 1233.3 nCPM)
- WASF1 (WASP family member 1): (cell type enriched, 871.4 nCPM)
- DNAJB4: (cell type enhanced, 58.5 nCPM)
- IGKV6-21: (cell type enhanced, 1.1 nCPM)
- CARHSP1: (cell type enhanced, 12214.7 nCPM)
- TMEM141: (cell type enhanced, 48.7 nCPM)
- DUXA: (cell type enhanced, 1.6 nCPM)
- SPATA31C1: (cell type enhanced, 11.2 nCPM)
- ATP8B3: (cell type enhanced, 21.9 nCPM)
- OTOA: (cell type enhanced, 12.5 nCPM)
- TDRD10: (cell type enhanced, 331.7 nCPM)
- NADK2: (cell type enhanced, 213.4 nCPM)
- TRIM17: (group enriched, 101.1 nCPM)
- MTFR1: (group enriched, 1346.4 nCPM)
- MRGBP: (group enriched, 708.0 nCPM)
- UBE2G2: (cell type enhanced, 308.1 nCPM)
- RGSL1 (regulator of G protein signaling like 1): (group enriched, 48.2 nCPM)
- RASL10B: (cell type enhanced, 57.3 nCPM)
- ST7L: (cell type enhanced, 529.6 nCPM)
- TEX26: (group enriched, 2861.3 nCPM)
- COPS5: (cell type enhanced, 757.8 nCPM)
- FAM76A (family with sequence similarity 76 member A): (cell type enhanced, 150.5 nCPM)
- R3HCC1: (cell type enhanced, 177.8 nCPM)
- GPRIN2: (cell type enhanced, 29.2 nCPM)
- BCAT1: (cell type enhanced, 541.2 nCPM)
- TEX38: (group enriched, 8497.0 nCPM)
- DDX20: (group enriched, 1199.6 nCPM)
- POLDIP2: (cell type enhanced, 248.9 nCPM)
- UNC45B: (group enriched, 85.6 nCPM)
- LYLDT1: (cell type enriched, 4342.9 nCPM)
- SIRPG: (cell type enhanced, 12.7 nCPM)
- AP2A1: (cell type enhanced, 222.0 nCPM)
- GPX5: (group enriched, 6.6 nCPM)
- BMI1: (group enriched, 264.8 nCPM)
- ACP4: (cell type enriched, 566.6 nCPM)
- CXCL16: (cell type enriched, 6883.4 nCPM)
- TMPRSS9: (cell type enhanced, 116.0 nCPM)
- NAA38: (cell type enhanced, 2248.9 nCPM)
- DOC2A (double C2 domain alpha): (group enriched, 407.6 nCPM)
- RNF138: (cell type enriched, 7000.1 nCPM)
- DGCR6: (cell type enriched, 9.5 nCPM)
- KIAA1143: (group enriched, 66.2 nCPM)
- FAM131C: (cell type enhanced, 9.6 nCPM)
- MYL6B: (cell type enriched, 2215.7 nCPM)
- C16orf95: (cell type enhanced, 284.9 nCPM)
- GOLGA8R: (cell type enhanced, 1.1 nCPM)
- EPS8L3 (EPS8 signaling adaptor L3): (cell type enhanced, 265.3 nCPM)
- KRTAP5-10: (cell type enhanced, 1.5 nCPM)
- PPM1A: (cell type enhanced, 999.2 nCPM)
- SURF2: (cell type enhanced, 1267.7 nCPM)
- TEKT4: (group enriched, 172.3 nCPM)
- VTI1B: (cell type enhanced, 730.0 nCPM)
- TMEM72: (cell type enhanced, 57.9 nCPM)
- SPATA3 (spermatogenesis associated 3): (cell type enriched, 10406.2 nCPM)
- PIWIL1: (cell type enhanced, 23.4 nCPM)
- PGAM2: (cell type enriched, 3000.2 nCPM)
- CINP: (cell type enhanced, 173.7 nCPM)
- ARMC12: (group enriched, 1622.6 nCPM)
- ENSG00000287856: (cell type enhanced, 258.1 nCPM)
- MTFR1L: (cell type enhanced, 968.7 nCPM)
- PC: (cell type enhanced, 89.6 nCPM)
- LRRIQ3: (cell type enhanced, 123.4 nCPM)
- SPATA46: (group enriched, 239.9 nCPM)
- NELFE: (cell type enriched, 2521.2 nCPM)
- ERI3: (cell type enriched, 1634.4 nCPM)
- HEXIM2: (cell type enhanced, 426.1 nCPM)
- FAM8A1: (cell type enhanced, 269.3 nCPM)
- USP37: (cell type enhanced, 229.2 nCPM)
- PRH1-PRR4: (cell type enriched, 15.1 nCPM)
- NAIF1: (cell type enhanced, 18.2 nCPM)
- NABP2: (cell type enriched, 428.6 nCPM)
- ISYNA1: (cell type enhanced, 381.6 nCPM)
- CENPU (centromere protein U): (cell type enhanced, 1614.1 nCPM)
- TSHB: (cell type enhanced, 1.9 nCPM)
- P3R3URF-PIK3R3: (group enriched, 366.9 nCPM)
- IFT22 (intraflagellar transport 22): (cell type enhanced, 2180.3 nCPM)
- H2AL1Q: (cell type enriched, 692.7 nCPM)
- CCDC102B: (cell type enhanced, 102.6 nCPM)
- ZNF487: (cell type enhanced, 440.5 nCPM)
- GARIN6: (group enriched, 746.5 nCPM)
- CPA5: (cell type enriched, 258.1 nCPM)
- ZNF653: (cell type enhanced, 5.0 nCPM)
- TEX11: (group enriched, 46.3 nCPM)
- EIF4B: (cell type enhanced, 907.8 nCPM)
- ZDHHC19: (group enriched, 1490.8 nCPM)
- ZNF18: (cell type enhanced, 42.4 nCPM)
- UBAC1 (UBA domain containing 1): (cell type enhanced, 340.5 nCPM)
- CCL18: (group enriched, 4.7 nCPM)
- VCF2: (cell type enhanced, 350.5 nCPM)
- AVPI1: (cell type enhanced, 476.7 nCPM)
- TSKS: (group enriched, 1393.1 nCPM)
- NNAT: (cell type enhanced, 122.4 nCPM)
- CIMIP2A: (group enriched, 2031.4 nCPM)
- CAMKK2: (cell type enhanced, 160.6 nCPM)
- CSNK1G2: (group enriched, 1151.3 nCPM)
- MGAM2: (cell type enhanced, 9.9 nCPM)
- LHX6: (group enriched, 368.2 nCPM)
- OR2C3: (cell type enhanced, 6.5 nCPM)
- GOLM1: (cell type enhanced, 513.4 nCPM)
- MEI1: (cell type enhanced, 74.5 nCPM)
- GPR156: (cell type enhanced, 38.1 nCPM)
- GSTZ1: (cell type enhanced, 673.5 nCPM)
- MORN2 (MORN repeat containing 2): (cell type enhanced, 6209.1 nCPM)
- KCNK9: (cell type enhanced, 13.5 nCPM)
- HTRA2: (cell type enhanced, 68.0 nCPM)
- GPR137: (cell type enhanced, 1055.4 nCPM)
- CD160: (cell type enhanced, 19.3 nCPM)
- CNBD1: (group enriched, 155.7 nCPM)
- FGF23: (cell type enhanced, 2.8 nCPM)
- DRC11L: (group enriched, 38.7 nCPM)
- AGPAT2: (cell type enhanced, 595.9 nCPM)
- HSPA1L: (cell type enhanced, 1.4 nCPM)
- TSGA13: (cell type enriched, 384.8 nCPM)
- CARS2: (cell type enhanced, 440.4 nCPM)
- DHRS12: (cell type enhanced, 57.5 nCPM)
- CEP164: (cell type enhanced, 441.4 nCPM)
- MICOS10: (cell type enhanced, 260.6 nCPM)
- ZNF518B: (cell type enhanced, 84.0 nCPM)
- TMEM272: (group enriched, 10.6 nCPM)
- COQ6: (cell type enhanced, 64.5 nCPM)
- ASB17: (group enriched, 472.9 nCPM)
- GOLGA6L24: (group enriched, 3.4 nCPM)
- OR52E4: (group enriched, 1.5 nCPM)
- PTH2: (cell type enhanced, 4.0 nCPM)
- CAPZA3: (group enriched, 10438.9 nCPM)
- NUBP2: (cell type enhanced, 169.1 nCPM)
- ZNF239: (cell type enhanced, 20.0 nCPM)
- NFKBIE: (cell type enhanced, 59.4 nCPM)
- SGF29: (group enriched, 524.4 nCPM)
- RIIAD1: (cell type enhanced, 72.1 nCPM)
- MOCS3: (cell type enhanced, 32.2 nCPM)
- ODF2: (cell type enriched, 13180.6 nCPM)
- FHL1: (cell type enhanced, 1746.7 nCPM)
- ALK: (cell type enhanced, 260.6 nCPM)
- TSBP1: (cell type enhanced, 27.0 nCPM)
- FIS1: (cell type enhanced, 1219.0 nCPM)
- C16orf78: (cell type enriched, 3113.0 nCPM)
- TSC1: (group enriched, 764.5 nCPM)
- TEX55: (group enriched, 518.9 nCPM)
- PIK3R3: (cell type enhanced, 26.9 nCPM)
- GSKIP: (cell type enhanced, 419.0 nCPM)
- EDC3: (cell type enhanced, 308.2 nCPM)
- PACRG: (cell type enhanced, 684.4 nCPM)
- SMIM23: (cell type enhanced, 90.7 nCPM)
- LIPE: (group enriched, 403.3 nCPM)
- TRBV6-8: (group enriched, 3.0 nCPM)
- TRIR: (cell type enhanced, 727.8 nCPM)
- TTC7A: (cell type enhanced, 338.7 nCPM)
- TUBGCP4: (cell type enhanced, 78.7 nCPM)
- TSPAN16 (tetraspanin 16): (cell type enriched, 8553.0 nCPM)
- NUP43: (cell type enhanced, 119.6 nCPM)
- GDAP1L1: (cell type enhanced, 47.5 nCPM)
- HMGB4: (group enriched, 28225.0 nCPM)
- CBARP: (cell type enhanced, 132.4 nCPM)
- RPS27: (cell type enhanced, 13568.9 nCPM)
- ISG20L2 (interferon stimulated exonuclease gene 20 like 2): (cell type enriched, 5172.0 nCPM)
- LOXHD1: (cell type enhanced, 1054.5 nCPM)
- LETM2: (cell type enhanced, 75.0 nCPM)
- NACA2: (group enriched, 167.5 nCPM)
- VEPH1: (cell type enhanced, 151.4 nCPM)
- SLC39A13: (cell type enriched, 1677.3 nCPM)
- ATOSB: (cell type enhanced, 151.4 nCPM)
- LELP1: (cell type enriched, 39637.1 nCPM)
- FANK1: (cell type enhanced, 815.4 nCPM)
- ALKBH3: (cell type enhanced, 130.7 nCPM)
- HDLBP: (cell type enhanced, 710.9 nCPM)
- ROPN1B (rhophilin associated tail protein 1B): (group enriched, 2378.1 nCPM)
- MN1: (cell type enhanced, 64.2 nCPM)
- CHML: (cell type enhanced, 15.2 nCPM)
- LCE1A: (cell type enriched, 1.1 nCPM)
- NSG2: (cell type enhanced, 43.1 nCPM)
- C1orf50: (cell type enhanced, 1.7 nCPM)
- DNAAF19: (cell type enhanced, 4.2 nCPM)
- CEP41: (group enriched, 205.5 nCPM)
- TTC12: (cell type enhanced, 304.0 nCPM)
- LONRF1: (cell type enhanced, 47.3 nCPM)
- ZC3H10: (cell type enhanced, 1.5 nCPM)
- PIGV: (cell type enhanced, 169.7 nCPM)
- ACSBG2: (cell type enriched, 3180.8 nCPM)
- IQCF3: (group enriched, 119.9 nCPM)
- CETN1: (cell type enhanced, 494.6 nCPM)
- ARF3 (ARF GTPase 3): (cell type enhanced, 31.0 nCPM)
- PEDS1-UBE2V1 (PEDS1-UBE2V1 readthrough): (cell type enriched, 23.0 nCPM)
- OR4M2 (olfactory receptor family 4 subfamily M member 2): (group enriched, 10.2 nCPM)
- TOR1AIP1: (cell type enhanced, 288.5 nCPM)
- ARPIN: (cell type enriched, 151.4 nCPM)
- OR8B2 (olfactory receptor family 8 subfamily B member 2): (group enriched, 48.7 nCPM)
- ADAT1: (group enriched, 160.8 nCPM)
- TTC39A: (cell type enhanced, 910.8 nCPM)
- GALR3: (cell type enhanced, 3.2 nCPM)
- RPL17-C18orf32: (cell type enhanced, 6.8 nCPM)
- ELOC: (cell type enhanced, 588.1 nCPM)
- GTSF1: (group enriched, 2935.0 nCPM)
- VMAC: (cell type enhanced, 8.0 nCPM)
- C13orf42: (group enriched, 13.0 nCPM)
- ARL2BP: (cell type enhanced, 811.4 nCPM)
- EAF1: (cell type enhanced, 617.0 nCPM)
- CAVIN3: (cell type enhanced, 291.9 nCPM)
- SNX8: (cell type enhanced, 485.5 nCPM)
- TMBIM6: (cell type enhanced, 3972.8 nCPM)
- PPP1R1C: (group enriched, 340.1 nCPM)
